Organism: Homo sapiens
Source: Gene Ontology annotations
Aspect: biological process
Further genes annotated only to more specific terms: 802
Evidence codes: IBA biological aspect of ancestor; IDA direct assay; IEA electronic annotation; IGI genetic interaction; IMP mutant phenotype; ISS sequence or structural similarity; NAS non-traceable author statement

Genes annotated directly (23):
- KANK2 (KN motif and ankyrin repeat domains 2): involved in, IDA PMID:22371500
- PAX2 (paired box 2): involved in, ISS
- MECOM (MDS1 and EVI1 complex locus): involved in, IMP PMID:10856240
- PIK3CA (phosphatidylinositol-4,5-bisphosphate 3-kinase catalytic subunit alpha): involved in, NAS PMID:39788953
- BNIP3L (BCL2 interacting protein 3 like): acts upstream of or within, IGI with BNIP3 PMID:19273585
- DNAJA3 (DnaJ heat shock protein family (Hsp40) member A3): involved in, IEA
- PSMC5 (proteasome 26S subunit, ATPase 5): involved in, NAS PMID:16432160
- NUP62 (nucleoporin 62): involved in, IDA PMID:11244088
- PEPD (peptidase D): involved in, IDA PMID:35165443
- TIGAR (TP53 induced glycolysis regulatory phosphatase): involved in, IDA PMID:23185017
- TM7SF3 (transmembrane 7 superfamily member 3): involved in, IMP PMID:21853325; IMP PMID:27740623; IBA
- WFS1 (wolframin ER transmembrane glycoprotein): involved in, IMP PMID:9771706
- ATG5 (autophagy related 5): involved in, IEA
- DPP8 (dipeptidyl peptidase 8): involved in, IDA PMID:32796818; IDA PMID:33731929; IDA PMID:33731932
- XPNPEP1 (X-prolyl aminopeptidase 1): involved in, IDA PMID:35165443
- BNIP3 (BCL2 interacting protein 3): acts upstream of or within, IGI with BNIP3L PMID:19273585
- AMIGO2 (adhesion molecule with Ig like domain 2): involved in, ISS PMID:12843293
- TSC22D1 (TSC22 domain family member 1): acts upstream of, ISS
- POU4F1 (POU class 4 homeobox 1): involved in, ISS; IEA
- KRAS (KRas proto-oncogene, GTPase): involved in, NAS PMID:39788953
- TMEM109 (transmembrane protein 109): acts upstream of or within, IMP PMID:23542032
- DPP9 (dipeptidyl peptidase 9): involved in, IDA PMID:31525884; IDA PMID:33731929; IDA PMID:33731932
- BECN1 (beclin 1): acts upstream of or within, IMP PMID:19273585

Complexes and other annotated entities (1):
- KRAS-PIK3CA cellular-homeostasis regulatory complex: involved in, NAS PMID:39788953

GO term: negative regulation of programmed cell death
Any process that stops, prevents, or reduces the frequency, rate or extent of programmed cell death, cell death resulting from activation of endogenous cellular processes.
Identifier: GO:0043069
Synonyms: down regulation of programmed cell death; down-regulation of programmed cell death; downregulation of programmed cell death
Parent terms: is a regulation of programmed cell death; is a negative regulation of cellular process
Regulates: negatively regulates programmed cell death
Child terms with annotated genes: negative regulation of apoptotic process (781); negative regulation of programmed necrotic cell death (24); negative regulation of ferroptosis (22); negative regulation of hydrogen peroxide-mediated programmed cell death (14); negative regulation of autophagic cell death (3); negative regulation of cornification (1)
